negative regulation of photoreceptor cell differentiation
Canis lupus familiaris, Gene Ontology annotations

Any process that stops, prevents, or reduces the frequency, rate or extent of photoreceptor cell differentiation. An example of this process is found in Drosophila melanogaster.

Identifier: GO:0046533
Synonyms: down regulation of photoreceptor cell differentiation; down regulation of photoreceptor differentiation; down-regulation of photoreceptor cell differentiation; down-regulation of photoreceptor differentiation; downregulation of photoreceptor cell differentiation; downregulation of photoreceptor differentiation
Parent terms: is a negative regulation of neuron differentiation; is a regulation of photoreceptor cell differentiation; is a negative regulation of multicellular organismal process
Regulates: negatively regulates photoreceptor cell differentiation
Aspect: biological process
Evidence codes: IEA electronic annotation; ISS sequence or structural similarity

Genes annotated directly (2):
- DLX1 (distal-less homeobox 1): involved in, IEA
- SOX9 (SRY-box transcription factor 9): involved in, ISS
